negative regulation of mRNA catabolic process
Homo sapiens, Harmonizome dataset GO Biological Process Annotations 2023

Any process that stops, prevents or reduces the frequency, rate or extent of mRNA catabolic process. (Gene Ontology, GO_1902373)

Link: http://amigo.geneontology.org/amigo/term/GO_1902373
Set type: biological process
Association: gene-biological process associations from curated gene annotations
Measurement: association by literature curation

Genes (42):
- HNRNPU (heterogeneous nuclear ribonucleoprotein U)
- NRDE2 (NRDE-2, necessary for RNA interference, domain containing)
- NOCT (nocturnin)
- PAIP1 (poly(A) binding protein interacting protein 1)
- TAF15 (TATA-box binding protein associated factor 15)
- AXIN2 (axin 2)
- GDNF (glial cell derived neurotrophic factor)
- SYNCRIP (synaptotagmin binding cytoplasmic RNA interacting protein)
- TENT5B (terminal nucleotidyltransferase 5B)
- E2F1 (E2F transcription factor 1)
- EIF4ENIF1 (eukaryotic translation initiation factor 4E nuclear import factor 1)
- RBM38 (RNA binding motif protein 38)
- VIP (vasoactive intestinal peptide)
- THRAP3 (thyroid hormone receptor associated protein 3)
- ELAVL1 (ELAV like RNA binding protein 1)
- FMR1 (fragile X messenger ribonucleoprotein 1)
- PABPC1 (poly(A) binding protein cytoplasmic 1)
- A1CF (APOBEC1 complementation factor)
- NBAS (NBAS subunit of NRZ tethering complex)
- IGF2BP1 (insulin like growth factor 2 mRNA binding protein 1)
- PKP3 (plakophilin 3)
- CSDE1 (cold shock domain containing E1)
- HNRNPAB (heterogeneous nuclear ribonucleoprotein A/B)
- SLC11A1 (solute carrier family 11 member 1)
- DND1 (DND microRNA-mediated repression inhibitor 1)
- TENT5C (terminal nucleotidyltransferase 5C)
- MEIOC (meiosis specific with coiled-coil domain)
- TENT5A (terminal nucleotidyltransferase 5A)
- ZAR1 (zygote arrest 1)
- APOBEC1 (apolipoprotein B mRNA editing enzyme catalytic subunit 1)
- TENT5D (terminal nucleotidyltransferase 5D)
- YBX1 (Y-box binding protein 1)
- SEPTIN14P20 (septin 14 pseudogene 20)
- HNRNPD (heterogeneous nuclear ribonucleoprotein D)
- DHX34 (DExH-box helicase 34)
- RBM24 (RNA binding motif protein 24)
- FUS (FUS DNA/RNA binding protein)
- IREB2 (iron responsive element binding protein 2)
- LARP1 (La ribonucleoprotein 1, translational regulator)
- PKP1 (plakophilin 1)
- DHX9 (DExH-box helicase 9)
- CIRBP (cold inducible RNA binding protein)
